microRNA set: GO0044306 neuron projection terminus
Species: Homo sapiens
Database: miEAA, miRWalk GO mature

microRNAs (9):
- hsa-miR-9-5p
- hsa-miR-335-5p
- hsa-miR-26b-5p
- hsa-miR-1-3p
- hsa-miR-18a-3p
- hsa-miR-124-3p
- hsa-miR-148b-3p
- hsa-miR-375-3p
- hsa-miR-122-5p
